# Chikungunya virus excised_polyprotein 1..748

Organism: Homo sapiens
Source: Enrichr library Virus-Host PPI P-HIPSTer 2020
Set type: human proteins that interact, or are predicted to interact, with a virus or viral protein
Resource: http://phipster.org/

Genes (30):
- CTNNB1 (catenin beta 1)
- HSPA4 (heat shock protein family A (Hsp70) member 4)
- YWHAB (tyrosine 3-monooxygenase/tryptophan 5-monooxygenase activation protein beta)
- TRIB3 (tribbles pseudokinase 3)
- YWHAQ (tyrosine 3-monooxygenase/tryptophan 5-monooxygenase activation protein theta)
- F2 (coagulation factor II, thrombin)
- LILRB1 (leukocyte immunoglobulin like receptor B1)
- TERF2 (telomeric repeat binding factor 2)
- YWHAE (tyrosine 3-monooxygenase/tryptophan 5-monooxygenase activation protein epsilon)
- GSK3B (glycogen synthase kinase 3 beta)
- YWHAH (tyrosine 3-monooxygenase/tryptophan 5-monooxygenase activation protein eta)
- CDK2 (cyclin dependent kinase 2)
- ARHGEF4 (Rho guanine nucleotide exchange factor 4)
- STAT1 (signal transducer and activator of transcription 1)
- SFN (stratifin)
- CSNK2A1 (casein kinase 2 alpha 1)
- YWHAG (tyrosine 3-monooxygenase/tryptophan 5-monooxygenase activation protein gamma)
- BRCA1 (BRCA1 DNA repair associated)
- YWHAZ (tyrosine 3-monooxygenase/tryptophan 5-monooxygenase activation protein zeta)
- HP (haptoglobin)
- EP300 (EP300 lysine acetyltransferase)
- SRC (SRC proto-oncogene, non-receptor tyrosine kinase)
- TERF1 (telomeric repeat binding factor 1)
- ATM (ATM serine/threonine kinase)
- PLAT (plasminogen activator, tissue type)
- STAT3 (signal transducer and activator of transcription 3)
- RAD23B (RAD23 nucleotide excision repair protein B)
- BAG3 (BAG cochaperone 3)
- GRB2 (growth factor receptor bound protein 2)
- SMAD3 (SMAD family member 3)
